Organism: Rattus norvegicus
Source: miEAA, GO Annotations indirect mature

microRNAs (5):
- rno-miR-1-3p
- rno-miR-9a-5p
- rno-miR-139-5p
- rno-miR-29a-3p
- rno-miR-34a-5p

microRNA set: transmission of nerve impulse (GO:0019226)
